# protein-phosphatidylethanolamide deconjugating activity

Organism: Macaca mulatta
Source: Gene Ontology annotations
Aspect: molecular function
Evidence codes: IBA biological aspect of ancestor; IEA electronic annotation

Catalysis of the reaction: [protein]-C-terminal L-amino acid-glycyl-phosphatidylethanolamide + H2O = [protein]-C-terminal L-amino acid-glycine + a 1,2-diacyl-sn-glycero-3-phosphoethanolamine. An example of this reaction is the removal of ATG8 from membranes to which it is covalently linked to a phosphatidylethanolamid via its terminal glycine residue.

Genes annotated directly (4):
- ATG4D (autophagy related 4D cysteine peptidase): enables, IEA; IBA
- ATG4B (autophagy related 4B cysteine peptidase): enables, IBA; IEA
- ATG4A (autophagy related 4A cysteine peptidase): enables, IEA; IBA
- ATG4C (autophagy related 4C cysteine peptidase): enables, IEA; IBA

Identifier: GO:0019786
Synonyms: Atg8-specific protease activity
Parent terms: is a hydrolase activity; is a catalytic activity, acting on a protein
